Organism: Bos taurus
Source: Gene Ontology annotations
Aspect: biological process
Evidence codes: ISS sequence or structural similarity

Genes annotated directly (1):
- STAC (SH3 and cysteine rich domain): involved in, ISS

Further genes annotated to more specific terms (1):
CACNB3

GO term: positive regulation of voltage-gated calcium channel activity
Any process that activates or increases the frequency, rate or extent of voltage-gated calcium channel activity.
Identifier: GO:1901387
Synonyms: activation of depolarization-activated voltage gated calcium channel activity; activation of depolarization-activated voltage-gated calcium channel; activation of depolarization-activated voltage-gated calcium channel activity; activation of voltage gated calcium channel activity; activation of voltage-dependent calcium channel activity; activation of voltage-gated calcium ion channel activity
Parent terms: is a regulation of voltage-gated calcium channel activity; is a positive regulation of cation channel activity
Child terms with annotated genes: positive regulation of high voltage-gated calcium channel activity (1)
